# PD081550

Organism: Homo sapiens
Source: Probes & Drugs

Targets (5):
- AURKA (aurora kinase A): biochemical pActivity 8.26
- AURKB (aurora kinase B): biochemical pActivity 7.48
- HPGD (15-hydroxyprostaglandin dehydrogenase): biochemical pActivity 4.55
- RORC (RAR related orphan receptor C): biochemical pActivity 4.85
- SKA: biochemical pActivity 5.24
